# SETDB2 (SET domain bifurcated histone lysine methyltransferase 2)

Organism: Homo sapiens
Source: ChEA3 tissue library, liver
Content: genes co-expressed with the factor in samples of this tissue

Co-expressed genes (300):
USPL1, VPS36, MSL2, KLHDC1, PDS5B, XRN1, IQGAP2, KMT5B, SATB1, GPBP1L1, RPP14, CREBRF, IKZF5, ATXN7, TPP2, OMA1, CEP120, ITSN2, STYX, N4BP2L2, RBL2, CCDC66, POLK, DOCK8, PPP4R3B,
VWA8, KLHL24, NCKAP1L, SENP7, NCOA1, MPHOSPH9, TOMM70, GCFC2, ARHGAP15, ARHGEF6, TENT2, CGGBP1, KLF12, CDADC1, TBC1D23, CLK4, C11orf65, PHF3, MBTD1, NAA16, ARID4A, SLC35A5, P2RY14, RNF125, HYCC2,
FAM111A, DOCK2, PIK3R4, UTP14C, RP11-327P2.7, TOGARAM1, RALGAPA1, ARL11, ICE2, TRAPPC6B, ABHD18, MORC3, ERI2, GVINP1, SMARCA2, FBXL3, YTHDC2, PHF11, PPM1A, GAB3, KCTD18, ZNF559, PTGES3P2, PMP2, NPAT,
RESF1, CARF, ATP8B4, CEP43, TMEM131L, SRSF5, RMND5A, DCUN1D4, CENPC, WAPL, ZNF225, MTO1, EPS15, FOXN2, ATM, LYST, RC3H1, NHLRC3, IKZF1, TRPM7, RP4-682C21.2, HEATR5B, C1DP5, NAPEPLD, FAM76B,
PRORP, DORIP1, PCF11, HIGD1C, RBM26, STAG1, RALGPS2, ITCH, RNF13, GPALPP1, ZNF148, WDR48, ERBIN, CLPX, TESPA1, ZFP1, CERKL, SLC2A2, AP5M1, RCOR3, CEPT1, PGBD2, KRIT1, HECTD1, PIK3R1,
S100PBP, CNTRL, ZNF654, RCBTB2, BIVM, ST8SIA4, GBP4, MYCBP2, DENND1B, LARP4, NSUN3, ZMYM6, ZSCAN26, PPP4R3A, UBR2, ST3GAL6, CELF2, DOCK10, NEK3, BTBD8, DDI2, RCSD1, CLK1, PTK2B, PTCD2,
DIS3, ARHGAP25, GSAP, SACM1L, ZNF441, NUMB, TLR1, RNF38, DCUN1D1, PDIK1L, PROS1, CCDC125, TTC14, FCHO2, PTPN4, DRD1, KLHL28, ALG10B, GPR174, NEK4, IL12RB2, GRAMD1C, KANSL1L, EIF4E3, PNN,
RPS27P29, FHIP2A, ZNF326, ASPA, ZNF280D, RP11-344N10.4, GOLIM4, FCHSD2, SRBD1, SPIC, INPP5D, ABHD10, NAT1, MLLT10, GMFBP1, COX7CP1, RP11-407P18.1, INVS, ELMO1, REV1, SHLD2, HMGB1P41, ZBTB44, CD200R1, CXorf65,
EPC1, CASP10, RNASE13, FNDC3A, SYNRG, OR52N4, ZCCHC8, MAPK14, PIBF1, ZFP14, EMSY, AC010733.5, TRAPPC8, NHLRC2, ATOSA, ARHGAP42, LIG4, TRANK1, PTPN7, MPDZ, PER3, MTPAP, ORC2, GTF2A1, FBXL4,
CCR9, MAGOH2P, PARP11, F13B, TBCEL, PUS10, NUDT10, MALT1, BIRC2, IMPA1, TMEM14EP, SLC26A5, MYNN, USF3, ANGPTL1, TYW5, RELCH, C6, RP11-18B3.3, TUT7, ATAD2B, RP11-641C17.4, TRDV2, LGALS8, C2orf42,
TBCK, TRGV7, CD180, ENTPD5, LRRIQ3, PPP4R2, IRAK4, KIAA1143, PDE3B, LCP2, LIN54, PBLD, TAPT1, SNX20, RP4-560B9.6, CTC-432M15.3, TDRD6, LIN7C, ZNF493, TRAJ22, RP11-622A1.1, NCOA2, SLTM, VCPIP1, PHC3,
TRGC2, SF3B1, ZNF24, GFM1, PTGR3, NUGGC, ZNF639, RP11-545J16.1, IL16, AP4S1, BICRAL, AFM, AOX3P, LYRM7, CYRIA, CCDC82, LNPEP, RP11-479I16.2, RPL36AP41, AGL, SENP6, ZNF721, ZFAND4, CYP51A1P2, CBX3P2
